Organism: Candida albicans SC5314
Source: Gene Ontology annotations
Aspect: biological process
Evidence codes: IBA biological aspect of ancestor

Genes annotated directly (1):
- CAALFM_C505360CA (hydrolase): involved in, IBA

GO term: ergosteryl 3-beta-D-glucoside catabolic process
The chemical reactions and pathways resulting in the breakdown of ergosteryl 3-beta-D-glucoside.
Identifier: GO:1904462
Synonyms: ergosteryl 3-beta-D-glucoside breakdown; ergosteryl 3-beta-D-glucoside catabolism; ergosteryl 3-beta-D-glucoside degradation
Parent terms: is a steroid catabolic process; is a saponin catabolic process; is a beta-glucoside catabolic process
